Compound: PD080887
Species: Homo sapiens
Database: Probes & Drugs

Targets (4):
- MC1R (melanocortin 1 receptor): cellular pActivity 5.22
- MC3R (melanocortin 3 receptor): cellular pActivity 5.75
- MC4R (melanocortin 4 receptor): biochemical pActivity 7.96; cellular pActivity 7.92
- MC5R (melanocortin 5 receptor): cellular pActivity 6.62
